# Neuron, Middle temporal gyrus

Organism: Homo sapiens
Source: CellMarker 2.0
Tissue: Middle temporal gyrus
Condition: normal

Marker genes (1):
- SNAP25 (synaptosome associated protein 25): experiment (PMID 31435019)

Cell Ontology: CL:0000540
Papers: Conserved cell types with divergent features in human versus mouse cortex. Nature 2019 (PMID 31435019)
